# immunodeficiency-centromeric instability-facial anomalies syndrome 2

Organism: Homo sapiens
Source: Alliance of Genome Resources disease annotations
Evidence codes: IAGP association of genotype and phenotype

An immunodeficiency-centromeric instability-facial anomalies syndrome characterized by autosomal recessive inheritance, facial dysmorphism, immunoglobulin deficiency resulting in recurrent infections, and mental retardation that has material basis in homozygous or compound heterozygous mutation in the ZBTB24 gene on chromosome 6q21.

Associated genes (1):
- ZBTB24 (zinc finger and BTB domain containing 24): implicated, IAGP

Identifier: DOID:0090009
Synonyms: ICF2; ICF syndrome 2; IMMUNODEFICIENCY-CENTROMERIC INSTABILITY-FACIAL ANOMALIES SYNDROME TYPE 2
Parent terms: is a immunodeficiency-centromeric instability-facial anomalies syndrome
